# UC-7 iModulon

Organism: Escherichia coli K-12 MG1655
Source: iModulonDB, dataset precise1k
Method: independent component analysis of an RNA expression compendium
Expression variance explained: 1.26%

Member genes:
- paoA (b0286): aldehyde dehydrogenase, Fe-S subunit [Nucleotide transport and metabolism]
- ybdK (b0581): carboxylate-amine ligase [Nucleotide transport and metabolism]
- uspG (b0607): universal stress protein G [Signal transduction mechanisms]
- ybeL (b0643): DUF1451 domain-containing protein YbeL [Translation, ribosomal structure and biogenesis]
- fiu (b0805): putative iron siderophore outer membrane transporter [Inorganic ion transport and metabolism]
- bssR (b0836): regulator of biofilm formation [Function unknown]
- dacC (b0839): D-alanyl-D-alanine carboxypeptidase DacC [Cell wall/membrane/envelope biogenesis]
- ycaC (b0897): putative hydrolase [Secondary metabolites biosynthesis, transport, and catabolism]
- cbpM (b0999): chaperone modulator CbpM [Transcription]
- cbpA (b1000): curved DNA-binding protein [Post-translational modification, protein turnover,and chaperones]
- yccJ (b1003): PF13993 family protein YccJ [Function unknown]
- wrbA (b1004): NAD(P)H:quinone oxidoreductase [Function unknown]
- yciG (b1259): protein YciG
- adhP (b1478): ethanol dehydrogenase/alcohol dehydrogenase [Energy production and conversion]
- flxA (b1566): Qin prophage; protein FlxA
- katE (b1732): catalase II [Inorganic ion transport and metabolism]
- yebV (b1836): protein YebV [Function unknown]
- flhD (b1892): DNA-binding transcriptional dual regulator FlhD [Transcription]
- yodD (b1953): stress-induced protein [Function unknown]
- hchA (b1967): protein/nucleic acid deglycase 1 [Translation, ribosomal structure and biogenesis]
- yohC (b2135): putative inner membrane protein [Function unknown]
- kbp (b2665): K(+) binding protein [Function unknown]
- yghG (b2971): lipoprotein YghG [Cell wall/membrane/envelope biogenesis]
- yhjD (b3522): putative transporter YhjD [Function unknown]
- yhjG (b3524): AsmA family protein YhjG [Cell wall/membrane/envelope biogenesis]
- yjdN (b4107): conserved protein YjdN [Function unknown]
- yjdI (b4126): PF06902 family protein YjdI [Function unknown]
- yjdJ (b4127): putative N-acetyltransferase YjdJ [Function unknown]
- ghoS (b4128): antitoxin of the GhoTS toxin-antitoxin system
- aidB (b4187): putative acyl-CoA dehydrogenase AidB [Lipid transport and metabolism]
- yjfN (b4188): protease activator [Function unknown]
- ghoT (b4559): toxin of the GhoTS toxin-antitoxin system [Function unknown]

Function: Unknown
Category: Uncharacterized
